Organism: Homo sapiens
Source: Rat Genome Database disease ontology annotations
Evidence codes: EXP inferred from experiment; IAGP association of genotype and phenotype

Genes annotated directly (2):
- MED25 (mediator complex subunit 25): EXP from CTD; IAGP from ClinVar PMID:17576681; IAGP from ClinVar PMID:25527630; 2 more
- PNKP (polynucleotide kinase 3'-phosphatase): EXP from CTD; IAGP from OMIM; IAGP from ClinVar PMID:15749016; 5 more

Disease: Charcot-Marie-Tooth disease type 2B2
A Charcot-Marie-Tooth disease type 2 that has material basis in homozygous mutation in the MED25 gene.
Identifier: DOID:0110179
Synonyms: ARCMT2B; AR-CMT2B2; Autosomal recessive axonal CMT4C3; Charcot-Marie-Tooth disease, axonal, autosomal recessive, B2; CHARCOT-MARIE-TOOTH DISEASE, AXONAL, AUTOSOMAL RECESSIVE, TYPE 2B2; Charcot-Marie-Tooth Disease, Axonal, Autosomal Recessive, Type B2
Parent terms: is a Charcot-Marie-Tooth disease type 2; is a autosomal recessive disease
